Organism: Schizosaccharomyces pombe
Source: PomBase single-locus phenotype annotations

Genes whose perturbation gives this phenotype (4):
- mcs6 (transcription factor TFIIH associated cyclin-dependent protein kinase Mcs6): mcs6-ts1 (unknown, Not assayed or wild type, Western blot assay) PMID:15829570; mcs6-as (unknown, Not assayed or wild type, Western blot assay) PMID:20605454; mcs6-as (unknown, Not assayed or wild type, Western blot assay) PMID:23122962; 1 more
- fcp1 (RNA polymerase II CTD phosphatase Fcp1): fcp1-I513E (amino_acid_mutation, Not assayed or wild type, Western blot assay) PMID:19026779; fcp1-K311E (amino_acid_mutation, Not assayed or wild type, Western blot assay) PMID:19026779; fcp1-R405A (amino_acid_mutation, Not assayed or wild type, Western blot assay) PMID:19026779; 7 more
- rct1 (RRM-containing cyclophilin Rct1): rct1+ (wild_type, Overexpression, Western blot assay) PMID:17339332
- pmh1 (transcription factor TFIIK complex ubiquitin-protein ligase E3 subunit, Pmh1): pmh1-26 (amino_acid_mutation, Not assayed or wild type, Western blot assay) PMID:15829570

Phenotype: decreased phosphorylation of RNA polymerase II C-terminal domain serine 5 residues during vegetative growth
A cellular process phenotype observed in the vegetative growth phase of the life cycle in which the phosphorylation of the serine residue at position 5 within one or more copies of the heptapeptide repeat (YSPTSPS) of the C-terminal domain of RNA polymerase II occurs to a lower extent than normal.
Identifier: FYPO:0004068
Synonyms: decreased phosphorylation of RNA polymerase II CTD serine 5 residues during vegetative growth; reduced phosphorylation of RNA polymerase II C-terminal domain serine 5 residues during vegetative growth
Parent terms: is a decreased protein phosphorylation during vegetative growth; is a abnormal RNA polymerase II C-terminal domain phosphorylation
